# PMC2861866__F3

Organism: Homo sapiens
Source: Harmonizome dataset PFOCR Pathway Figure Associations 2023
Set type: pathway

Hypothetical model linking multiple biological pathways in the development of SS-like disease based on differentially expressed genes identified in lacrimal glands by global microarray analyses (Pathway Figure Optical Character Recognition, )

Genes (14):
CTSS, CXCL12, STAT6, STAT3, STAT1, APOE, C5, CTSH, RAF1, MMP9, B2M, APOD, MMP2, MMP3

Study: PMC2861866
Link: https://pfocr.wikipathways.org/figures/PMC2861866__F3.html
